astral microtubule
Candidozyma auris, Gene Ontology annotations

Any of the spindle microtubules that radiate in all directions from the spindle poles and are thought to contribute to the forces that separate the poles and position them in relation to the rest of the cell.

Identifier: GO:0000235
Parent terms: is a spindle microtubule; is a cytoplasmic microtubule; part of aster
Child terms with annotated genes: mitotic spindle astral microtubule (3)
Aspect: cellular component
Evidence codes: IEA electronic annotation

Genes annotated directly (2):
- B9J08_003387: located in, IEA
- B9J08_003034: located in, IEA

Further genes annotated to more specific terms (2):
- B9J08_000970
- B9J08_004970
